GO term: mast cell secretagogue receptor activity
Species: Homo sapiens
Database: Gene Ontology annotations
Description: Combining with basic secretagogues to initiate pseudo-allergic reactions in mast cells.
Identifier: GO:1990595
Parent terms: is a G protein-coupled receptor activity
Aspect: molecular function
Evidence codes: IDA direct assay; ISS sequence or structural similarity

Genes annotated directly (1):
- MRGPRX2 (MAS related GPR family member X2): enables, IDA (has input GNAI1; part of adenylate cyclase-inhibiting G protein-coupled receptor signaling pathway) PMID:34789874; IDA (has input GNAI1; part of adenylate cyclase-inhibiting G protein-coupled receptor signaling pathway) PMID:34789875; IDA PMID:39725036; ISS
